HIV Coinfection
Homo sapiens, DisGeNET, curated associations

UMLS: C4505456
Class: Disease or Syndrome

Associated genes (103):
- IFNG (interferon gamma): score 0.31; CTD; 1 papers
- ADRB2 (adrenoceptor beta 2): score 0.30; CTD; 1 papers
- ALB (albumin): score 0.30; CTD; 1 papers
- BIRC2 (baculoviral IAP repeat containing 2): score 0.30; CTD; 1 papers
- BIRC3 (baculoviral IAP repeat containing 3): score 0.30; CTD; 1 papers
- APOA1 (apolipoprotein A1): score 0.30; CTD; 1 papers
- ARHGAP4 (Rho GTPase activating protein 4): score 0.30; CTD; 1 papers
- ARHGDIA (Rho GDP dissociation inhibitor alpha): score 0.30; CTD; 1 papers
- ARHGDIB (Rho GDP dissociation inhibitor beta): score 0.30; CTD; 1 papers
- BAX (BCL2 associated X, apoptosis regulator): score 0.30; CTD; 1 papers
- CD28 (CD28 molecule): score 0.30; CTD; 1 papers
- CDC42 (cell division cycle 42): score 0.30; CTD; 1 papers
- CDKN1A (cyclin dependent kinase inhibitor 1A): score 0.30; CTD; 1 papers
- CLIC1 (CLIC family member 1): score 0.30; CTD; 1 papers
- CCR3 (C-C motif chemokine receptor 3): score 0.30; CTD; 1 papers
- CX3CR1 (C-X3-C motif chemokine receptor 1): score 0.30; CTD; 0 papers
- GADD45A (growth arrest and DNA damage inducible alpha): score 0.30; CTD; 1 papers
- EIF4A1 (eukaryotic translation initiation factor 4A1): score 0.30; CTD; 1 papers
- EIF4EBP1 (eukaryotic translation initiation factor 4E binding protein 1): score 0.30; CTD; 1 papers
- FCER2 (Fc epsilon receptor II): score 0.30; CTD; 1 papers
- GTF3A (general transcription factor IIIA): score 0.30; CTD; 1 papers
- HDGF (heparin binding growth factor): score 0.30; CTD; 1 papers
- HLA-B (major histocompatibility complex, class I, B): score 0.30; CTD; 1 papers
- HLA-C (major histocompatibility complex, class I, C): score 0.30; CTD; 0 papers
- HP (haptoglobin): score 0.30; CTD; 1 papers
- HSPA9 (heat shock protein family A (Hsp70) member 9): score 0.30; CTD; 1 papers
- HSPB1 (heat shock protein family B (small) member 1): score 0.30; CTD; 1 papers
- HSP90AA1 (heat shock protein 90 alpha family class A member 1): score 0.30; CTD; 1 papers
- HSP90AB1 (heat shock protein 90 alpha family class B member 1): score 0.30; CTD; 1 papers
- HSPD1 (heat shock protein family D (Hsp60) member 1): score 0.30; CTD; 1 papers
- IL2 (interleukin 2): score 0.30; CTD; 1 papers
- IL2RA (interleukin 2 receptor subunit alpha): score 0.30; CTD; 1 papers
- IL4R (interleukin 4 receptor): score 0.30; CTD; 0 papers
- CXCR1 (C-X-C motif chemokine receptor 1): score 0.30; CTD; 0 papers
- IL10 (interleukin 10): score 0.30; CTD; 1 papers
- ILF2 (interleukin enhancer binding factor 2): score 0.30; CTD; 1 papers
- EIF6 (eukaryotic translation initiation factor 6): score 0.30; CTD; 1 papers
- KIR3DL1 (killer cell immunoglobulin like receptor, three Ig domains and long cytoplasmic tail 1): score 0.30; CTD; 1 papers
- KPNB1 (karyopherin subunit beta 1): score 0.30; CTD; 1 papers
- LYN (LYN proto-oncogene, Src family tyrosine kinase): score 0.30; CTD; 1 papers
- MAZ (MYC associated zinc finger protein): score 0.30; CTD; 1 papers
- MBL2 (mannose binding lectin 2): score 0.30; CTD; 1 papers
- MDM2 (MDM2 proto-oncogene): score 0.30; CTD; 1 papers
- NUP88 (nucleoporin 88): score 0.30; CTD; 1 papers
- ODC1 (ornithine decarboxylase 1): score 0.30; CTD; 1 papers
- OGG1 (8-oxoguanine DNA glycosylase): score 0.30; CTD; 1 papers
- SERPINA1 (serpin family A member 1): score 0.30; CTD; 1 papers
- PPIB (peptidylprolyl isomerase B): score 0.30; CTD; 1 papers
- PSMA4 (proteasome 20S subunit alpha 4): score 0.30; CTD; 1 papers
- PSMA5 (proteasome 20S subunit alpha 5): score 0.30; CTD; 1 papers
- PSMA6 (proteasome 20S subunit alpha 6): score 0.30; CTD; 1 papers
- PSMB4 (proteasome 20S subunit beta 4): score 0.30; CTD; 1 papers
- PSMB10 (proteasome 20S subunit beta 10): score 0.30; CTD; 1 papers
- PSMC3 (proteasome 26S subunit, ATPase 3): score 0.30; CTD; 1 papers
- PSMC5 (proteasome 26S subunit, ATPase 5): score 0.30; CTD; 1 papers
- PSMD3 (proteasome 26S subunit, non-ATPase 3): score 0.30; CTD; 1 papers
- PSMD8 (proteasome 26S subunit, non-ATPase 8): score 0.30; CTD; 1 papers
- PSMD13 (proteasome 26S subunit, non-ATPase 13): score 0.30; CTD; 1 papers
- PSME1 (proteasome activator subunit 1): score 0.30; CTD; 1 papers
- PSME2 (proteasome activator subunit 2): score 0.30; CTD; 1 papers
- PTCH1 (patched 1): score 0.30; CTD; 1 papers
- RAN (RAN, member RAS oncogene family): score 0.30; CTD; 1 papers
- RANBP1 (RAN binding protein 1): score 0.30; CTD; 1 papers
- CCL2 (C-C motif chemokine ligand 2): score 0.30; CTD; 0 papers
- CCL3 (C-C motif chemokine ligand 3): score 0.30; CTD; 0 papers
- CCL3L1 (C-C motif chemokine ligand 3 like 1): score 0.30; CTD; 0 papers
- CCL11 (C-C motif chemokine ligand 11): score 0.30; CTD; 0 papers
- CXCL12 (C-X-C motif chemokine ligand 12): score 0.30; CTD; 0 papers
- SFPQ (splicing factor proline and glutamine rich): score 0.30; CTD; 1 papers
- SRSF1 (serine and arginine rich splicing factor 1): score 0.30; CTD; 1 papers
- SLC11A1 (solute carrier family 11 member 1): score 0.30; CTD; 1 papers
- SNRPD3 (small nuclear ribonucleoprotein D3 polypeptide): score 0.30; CTD; 1 papers
- SRF (serum response factor): score 0.30; CTD; 1 papers
- TAF9 (TATA-box binding protein associated factor 9): score 0.30; CTD; 1 papers
- TLR3 (toll like receptor 3): score 0.30; CTD; 0 papers
- CCT3 (chaperonin containing TCP1 subunit 3): score 0.30; CTD; 1 papers
- DNAJC7 (DnaJ heat shock protein family (Hsp40) member C7): score 0.30; CTD; 1 papers
- U2AF1 (U2 small nuclear RNA auxiliary factor 1): score 0.30; CTD; 1 papers
- YY1 (YY1 transcription factor): score 0.30; CTD; 1 papers
- EIF3B (eukaryotic translation initiation factor 3 subunit B): score 0.30; CTD; 1 papers
- SRSF9 (serine and arginine rich splicing factor 9): score 0.30; CTD; 1 papers
- RAB11B (RAB11B, member RAS oncogene family): score 0.30; CTD; 1 papers
- BAG3 (BAG cochaperone 3): score 0.30; CTD; 1 papers
- PSMD6 (proteasome 26S subunit, non-ATPase 6): score 0.30; CTD; 1 papers
- ALYREF (Aly/REF export factor): score 0.30; CTD; 1 papers
- PSME3 (proteasome activator subunit 3): score 0.30; CTD; 1 papers
- NUTF2 (nuclear transport factor 2): score 0.30; CTD; 1 papers
- SIGMAR1 (sigma receptor chaperone 1): score 0.30; CTD; 1 papers
- EMG1 (EMG1 N1-specific pseudouridine methyltransferase): score 0.30; CTD; 1 papers
- IPO7 (importin 7): score 0.30; CTD; 1 papers
- CCT7 (chaperonin containing TCP1 subunit 7): score 0.30; CTD; 1 papers
- PRPF8 (pre-mRNA processing factor 8): score 0.30; CTD; 1 papers
- HSPH1 (heat shock protein family H (Hsp110) member 1): score 0.30; CTD; 1 papers
- SF3A3 (splicing factor 3a subunit 3): score 0.30; CTD; 1 papers
- COPS6 (COP9 signalosome subunit 6): score 0.30; CTD; 1 papers
- RAB32 (RAB32, member RAS oncogene family): score 0.30; CTD; 1 papers
- CCT5 (chaperonin containing TCP1 subunit 5): score 0.30; CTD; 1 papers
- PSME4 (proteasome activator subunit 4): score 0.30; CTD; 1 papers
- SIRT1 (sirtuin 1): score 0.30; CTD; 1 papers
- CD209 (CD209 molecule): score 0.30; CTD; 1 papers
- ARAP3 (ArfGAP with RhoGAP domain, ankyrin repeat and PH domain 3): score 0.30; CTD; 1 papers
- GRPEL1 (GrpE like 1, mitochondrial): score 0.30; CTD; 1 papers
- TRIM5 (tripartite motif containing 5): score 0.30; CTD; 1 papers
